Organism: Homo sapiens
Source: MSigDB 2026.2.Hs, GO biological process

Members (364):
TENT5C PPP1R3B PPARA RRAGC PIN1 RPS7 LEP DAZ3 ERFE F8A2 ADARB2 ZC3H14 RRAGA INS HSP90AB1 CDK5RAP3 HNRNPAB PINK1 ATRAID TAF9 IKBKE PRKCG TRIM40 UBXN1 TENT5B
ELAVL4 AGAP2 PTPN3 LARP1 APOA2 WAC TAF15 STK33 TENT5D FMN2 KLHL22 PKP3 SLIRP NCOR1 PABPC1 TIMP1 TIMP3 LARP4B CLEC16A SNIP1 CAMLG TNF USP36 PSMF1 TOB1
HDAC6 LAMP3 MFSD2A PPP2CA ARID5A ADGRB1 NOCT TRAF3IP2 USP26 EP300 NICOL1 PLIN1 FLCN PAIP1 DKC1 AZIN2 BSCL2 ETFBKMT PAK4 TIRAP MARCHF7 VIP LRPPRC FURIN CPTP
PDCL3 HCAR1 TRIM39 GPLD1 GDNF USP9X KAT2A WASHC1 QKI CSDE1 BCL2 TARDBP IL10 APOC1 UFSP2 MLST8 RBM47 CYP51A1 RIC1 MEIOC PRRC2B PKP1 IGF2BP2 DND1 TSPO
PRKAA1 NHSL2 IRAK3 MAPKAPK2 HNRNPC C1QTNF5 CIDEA PRRC2A A1CF HGF AZIN1 PFKFB1 ZAR1 FEZ2 UPF2 TRAF5 METTL16 PDE3B DMWD PSEN1 TSC1 NELL1 TPT1P8 CIRBP TRDMT1
CSNK2A2 IGF2BP3 UCHL5 FUS YBX3 DHX34 ACACB FAM76B USP30 ALAD SCFD1 PTPN22 ZFP36 SNW1 RYBP SERPINB12 MYD88 METTL1 AXIN2 AQP11 ADRA2A FHIT BCLAF1 NQO1 TREM2
CRYZ LEPR MIR199A1 ANGEL2 PIK3CA SNRNP70 SNX12 LRRK2 MIR128-1 KDM4A PARK7 NAF1 DAP MAD2L2 PLIN5 CTSA PML VPS13C ZDHHC7 FBXL4 USP7 VPS35 FXR1 EIF4G2 GATA4
E2F1 YBX1 OPHN1 STK38L BAG5 MAGEA3 PHB1 EIF4ENIF1 MIR21 HCAR2 HNRNPU BOLL DFFB TSC2 ACTN3 IL1B DDRGK1 IL10RA ZKSCAN3 FOXK1 UBXN2A HNRNPD SIRT2 DAB2IP ARHGAP5-AS1
TTC36 CST3 RPTOR LAPTM4B QRICH2 GIT1 TRAF2 WDR20 UPF1 TLK2 ROCK1 ANXA2 HP RBM46 PARN UPF3A TMEM39A TENT2 SIRT6 QSOX1 METTL4 DHX36 DAPL1 MAPK14 LARP1B
SRSF1 CBX4 HDAC4 KAT2B L1TD1 SLC7A5 MAP1A BAG6 CSNK2B HFE CDKN2A WNK1 MDM4 SEC22B BMF APOC3 MET USP8 UBQLN4 SNCA PHF23 MTMR2 SORL1 SLC11A1 RPL5
MCL1 SMAD3 TBC1D14 FOXK2 SF3B3 MTM1 HIPK2 EIF3H DAZL MT3 F8A3 USP25 STYX TIMP4 PCSK5 PSME3IP1 RILP METTL14 TAB2 PANO1 FEZ1 PHAX USP5 MAGEA6 CBFA2T3
SYNCRIP STING1 IGF2BP1 TAF1 ATP2B4 HCAR3 APOBEC1 FBXO32 PRKACA FBP1 NOS2 MTMR9 RUBCN LYPLA1 ENDOU EGFR PHF20L1 NOP53 IREB2 RPL11 MGAT3 RPL23 ELAVL1 DAZ1 NRDE2
DFFA SVIP CCAR2 USP38 GIPC1 SGTA ALK NBAS GABARAPL2 MTMR8 TRIM25 CIDEC TENT4B TPT1 AKT1 DHX9 PPTC7 TIGAR TRIM63 HMGCR TIMP2 THRAP3 NUPR1 SNX3 ATP13A2
METTL3 HNRNPA0 CSNK2A1 RBX1 F8A1 RGP1 N4BP1 TENT4A OGT RBM38 DAZ2 PRMT6 TENT5A SMCR8 RBM24 MAD2L1 VHL FLNA HTRA2 MTOR NSUN2 SMAD4 RRAGB RNH1 KLHL40
PNN THORLNC TRIM27 GOLGA2 DAZ4 FBLL1 RRAGD BCL2L1 ADORA1 EIF4G1 ZCCHC17 TAB3 USP14 STAT3

Set: GOBP_NEGATIVE_REGULATION_OF_CATABOLIC_PROCESS
negative regulation of catabolic process
Exact source: GO:0009895
